GSTP1 (Homo sapiens): relations recorded in curated interaction databases

GSTP1 interacts with ABHD14B (BioGRID) [PMID 35831314]; ACO2 (BioGRID) [PMID 31536960]; ACTA2 (BioGRID) [PMID 22939629]; ACY1 (IntAct/BioGRID) [PMID 26496610]; ADAMTSL4 (IntAct/BioGRID) [PMID 32296183]; AGR2 (BioGRID) [PMID 31436131]; AIMP2 (BioGRID) [PMID 35546148]; ALDH4A1 (BioGRID) [PMID 31536960]; ANXA5 (BioGRID) [PMID 31536960]; APPBP2 (IntAct/BioGRID) [PMID 25416956, 32296183]; ARCN1 (BioGRID) [PMID 31536960]; ARL6 (BioGRID) [PMID 35844135]; ATF1 (BIND/BioGRID) [PMID 15806162, 25192599]; ATF2 (BIND/IntAct/BioGRID) [PMID 15546613, 22304920]; AURKA (BioGRID) [PMID 32989298]; BAG1 (BioGRID) [PMID 34428256]; BAHCC1 (BioGRID) [PMID 35271311]; BAP1 (BioGRID) [PMID 35446349]; BCL2L1 (BioGRID) [PMID 27684187]; BCL3 (BIND) [PMID 15829968]; BIRC3 (BioGRID) [PMID 30948266]; BRD4 (BioGRID) [PMID 32416067]; C1QBP (BioGRID) [PMID 35271311]; CARD10 (IntAct/BioGRID) [PMID 32296183]; CBL (BioGRID) [PMID 36470425].
GSTP1 interacts with CDC27 (BioGRID) [PMID 32152539]; CDK2 (BioGRID) [PMID 21319273]; CDKL3 (IntAct/BioGRID) [PMID 32707033]; CFTR (IntAct) [PMID 29924966, 36012204]; CHUK (BIND) [PMID 15494311, 15808510]; CLIC1 (BioGRID) [PMID 31536960]; CLIC4 (BioGRID) [PMID 31536960]; CMPK1 (BioGRID) [PMID 31536960]; COLEC10 (HPRD) [PMID 16236267]; COPS5 (IntAct/BioGRID) [PMID 21145461]; COX4I1 (BioGRID) [PMID 31536960]; COX5A (BioGRID) [PMID 31536960]; CREB1 (BIND) [PMID 15806162]; CREBBP (BIND) [PMID 15808510]; CRYZ (BioGRID) [PMID 31536960]; CTNNB1 (BIND) [PMID 15592430, 15829968]; CTSB (BioGRID) [PMID 31536960]; CUL2 (IntAct/BioGRID) [PMID 21145461]; CUL3 (IntAct/BioGRID) [PMID 21145461]; CUL7 (BioGRID) [PMID 24711643]; CYSRT1 (IntAct/BioGRID) [PMID 32296183]; DCAF4L2 (BioGRID) [PMID 27158335]; DDRGK1 (BioGRID) [PMID 32807901]; DDX39B (BioGRID) [PMID 32989256]; DLD (IntAct/BioGRID) [PMID 29128334].
GSTP1 interacts with DLG4 (IntAct) [PMID 7477295]; DLST (IntAct/BioGRID) [PMID 29128334]; DNAJB4 (BioGRID) [PMID 35271311]; DUX4 (IntAct/BioGRID) [PMID 26816005]; E2F1 (BIND) [PMID 11799067, 15574337]; E2F2 (BIND) [PMID 15574337]; E2F3 (BIND) [PMID 15574337]; E2F4 (BIND) [PMID 11799067, 15525513, 15782160]; E2F6 (IntAct/BioGRID) [PMID 27705803]; EGFR (BioGRID) [PMID 19254954, 26429914]; ELK1 (BIND) [PMID 15806162]; ENO1 (BioGRID) [PMID 31536960]; EP300 (BIND) [PMID 15494311]; EPHA1 (IntAct) [PMID 31413325]; ERBB2 (BIND) [PMID 15380516]; ERCC3 (BIND) [PMID 15893730]; ESR1 (BIND) [PMID 15808510]; ESR2 (BioGRID) [PMID 29509190]; ESX1 (BIND) [PMID 15897875]; ETHE1 (BioGRID) [PMID 31536960]; EZH2 (BioGRID) [PMID 36517590]; FANCC (BioGRID/HPRD) [PMID 11433346, 14499622]; FBXL12 (BioGRID) [PMID 26124079]; FBXL19 (IntAct/BioGRID) [PMID 24981860]; FBXO8 (IntAct) [PMID 31024008].
GSTP1 interacts with FDX1 (BioGRID) [PMID 31536960]; FDX2 (BioGRID) [PMID 31536960]; FEN1 (BioGRID) [PMID 31536960]; FHL5 (IntAct/BioGRID) [PMID 32296183]; FN1 (BioGRID) [PMID 19738201, 23750785]; FOXC1 (BioGRID) [PMID 34551306]; FOXD4 (IntAct/BioGRID) [PMID 25609649]; FOXN2 (IntAct) [PMID 31585087]; FUS (BioGRID) [PMID 25192599]; FXN (BioGRID) [PMID 31536960]; GABARAP (IntAct) [PMID 20562859]; GABARAPL1 (IntAct) [PMID 20562859]; GABARAPL2 (IntAct) [PMID 20562859]; GABPB1 (IntAct/BioGRID) [PMID 26496610]; GATD3 (BioGRID) [PMID 31536960]; GCSH (BioGRID) [PMID 31536960]; GJA1 (BioGRID) [PMID 35391932]; GLRX5 (BioGRID) [PMID 31536960]; GM2A (BioGRID) [PMID 31536960]; GORASP2 (BioGRID) [PMID 35271311]; GRB2 (IntAct) [PMID 12577067]; GRHPR (BioGRID) [PMID 31536960]; GSTO1 (BioGRID) [PMID 31536960]; GSTT2B (BioGRID) [PMID 26344197]; GTF2B (BIND) [PMID 15897875].
GSTP1 interacts with H3-4 (BIND) [PMID 15494311]; H4C1 (BIND) [PMID 15765097]; H4C11 (BIND) [PMID 15765097]; H4C12 (BIND) [PMID 15765097]; H4C13 (BIND) [PMID 15765097]; H4C14 (BIND) [PMID 15765097]; H4C15 (BIND) [PMID 15765097]; H4C16 (BIND) [PMID 15765097]; H4C2 (BIND) [PMID 15765097]; H4C3 (BIND) [PMID 15765097]; H4C4 (BIND) [PMID 15765097]; H4C5 (BIND) [PMID 15765097]; H4C6 (BIND) [PMID 15765097]; H4C8 (BIND) [PMID 15765097]; H4C9 (BIND) [PMID 15765097]; HDAC3 (BIND) [PMID 15494311, 15829968]; HDAC6 (BioGRID) [PMID 35676659]; HEXIM1 (BioGRID) [PMID 29845934]; HINT2 (BioGRID) [PMID 31536960]; HNRNPA1 (BioGRID) [PMID 25324306]; HNRNPK (BioGRID) [PMID 31536960]; HOXA1 (IntAct/BioGRID) [PMID 32296183]; HSP90AA1 (BioGRID) [PMID 31536960]; IDH2 (BioGRID) [PMID 31536960]; IFI35 (BIND) [PMID 15380516].
GSTP1 interacts with IGF2BP3 (BioGRID) [PMID 35271311]; IKBKB (BIND) [PMID 15494311]; INPPL1 (BioGRID) [PMID 35271311]; ISG15 (BioGRID) [PMID 16009940]; ITGA4 (BioGRID) [PMID 22623428]; JADE1 (IntAct/BioGRID) [PMID 24981860]; JUN (BIND/IntAct) [PMID 15546613, 15806162, 25609649]; KAT5 (BIND) [PMID 15829968]; KDM6B (BioGRID) [PMID 30224337]; KLF2 (BIND) [PMID 15735666]; KRT31 (IntAct/BioGRID) [PMID 25416956, 32296183]; KRT33B (IntAct/BioGRID) [PMID 32296183]; KRT34 (IntAct/BioGRID) [PMID 32296183]; KRT83 (IntAct/BioGRID) [PMID 32296183]; KRTAP1-1 (IntAct/BioGRID) [PMID 32296183]; KRTAP1-3 (IntAct/BioGRID) [PMID 32296183]; KRTAP10-3 (BioGRID) [PMID 25416956]; KRTAP10-7 (IntAct/BioGRID) [PMID 25416956, 32296183]; KRTAP10-9 (IntAct/BioGRID) [PMID 25416956]; KRTAP3-1 (IntAct/BioGRID) [PMID 32296183]; KRTAP3-3 (IntAct/BioGRID) [PMID 32296183]; KRTAP6-2 (IntAct/BioGRID) [PMID 32296183]; LACTB2 (BioGRID) [PMID 31536960]; LAP3 (BioGRID) [PMID 31536960]; LARP7 (BioGRID) [PMID 29845934].
GSTP1 interacts with LGALS3 (BioGRID) [PMID 31536960]; LIG4 (BioGRID) [PMID 22990118]; LMNA (BioGRID) [PMID 35271311]; LOXL2 (BioGRID) [PMID 31409639]; LRP2BP (IntAct/BioGRID) [PMID 32296183]; LRRK2 (IntAct/BioGRID) [PMID 31046837]; MAP1LC3A (IntAct) [PMID 20562859]; MAP1LC3B (IntAct) [PMID 20562859]; MAP3K1 (BIND/BioGRID) [PMID 15829968, 16636664]; MAP3K5 (IntAct) [PMID 16636664]; MAPK1 (BioGRID) [PMID 16636664]; MAPK14 (IntAct) [PMID 16636664]; MAPK8 (IntAct/BioGRID/HPRD) [PMID 11279197, 12646564, 16636664, 25241761, 26429914, 35027562]; MAPT (IntAct) [PMID 35063084]; MBD1 (BIND) [PMID 14633992]; MBD2 (BIND) [PMID 14633992]; MBD3 (BIND) [PMID 14633992]; MCM2 (BioGRID) [PMID 25963833]; MDM2 (IntAct) [PMID 20195357]; MECP2 (BIND) [PMID 14633992]; MED1 (BIND) [PMID 15989967]; MINPP1 (BioGRID) [PMID 31536960]; MLH1 (IntAct/BioGRID) [PMID 20706999]; MPST (BioGRID) [PMID 31536960]; MTPN (BioGRID) [PMID 31536960].
GSTP1 interacts with MTUS2 (IntAct/BioGRID) [PMID 32296183]; MYC (BIND/BioGRID) [PMID 15856024, 29467282, 36424410]; MYCN (BIND) [PMID 15660126]; NBN (BioGRID) [PMID 34936032]; NBPF19 (BioGRID) [PMID 32296183]; NBR1 (BioGRID) [PMID 33545068]; NCOA3 (BIND) [PMID 15808510]; NCOR1 (BIND) [PMID 15829968]; NCOR2 (BIND) [PMID 15494311]; NDUFA3 (BioGRID) [PMID 35271311]; NDUFAB1 (BioGRID) [PMID 31536960]; NENF (BioGRID) [PMID 31536960]; NFKB1 (BIND) [PMID 15494311, 15829968]; NGB (BioGRID) [PMID 31405213]; NHLRC2 (BioGRID) [PMID 31594818]; NINL (BioGRID) [PMID 26485645]; NOTCH2NLA (IntAct/BioGRID) [PMID 25416956, 32296183]; NOTCH2NLC (IntAct) [PMID 32296183]; NTRK1 (BioGRID) [PMID 25921289]; OGT (BioGRID) [PMID 32994395]; ORC2 (BIND) [PMID 15910003]; OTUB1 (IntAct) [PMID 26752685]; PARK7 (BioGRID) [PMID 31536960]; PGM1 (BioGRID) [PMID 31536960]; PIAS2 (BIND) [PMID 15580267].
GSTP1 interacts with PMPCA (BioGRID) [PMID 31536960]; PNO1 (IntAct/BioGRID/HPRD) [PMID 16169070]; POGLUT3 (BioGRID) [PMID 31536960]; POLDIP2 (BioGRID) [PMID 31536960]; POLR2A (BIND) [PMID 15565158, 15808510, 15829968, 15899964]; PPA1 (BioGRID) [PMID 31536960]; PPA2 (BioGRID) [PMID 31536960]; PPT1 (BioGRID) [PMID 26217791]; PRDX1 (BioGRID) [PMID 35027562]; PRDX2 (BioGRID) [PMID 31536960]; PRDX6 (IntAct/BioGRID) [PMID 16401067, 23164639, 31536960]; PRKN (IntAct/BioGRID) [PMID 25959826, 35256949, 35509820, 35987950]; PTBP3 (IntAct) [PMID 22575643]; PTN (IntAct/BioGRID/HPRD) [PMID 16169070]; RAC1 (IntAct/BioGRID) [PMID 31980649]; RANBP9 (BioGRID) [PMID 34383978]; RB1 (BIND) [PMID 15716956]; RBL2 (BIND) [PMID 15525513]; RBMX (IntAct/BioGRID) [PMID 26496610]; RELA (BIND) [PMID 15494311, 15652748, 15660126]; RIGI (BioGRID) [PMID 32513696]; RNF8 (BioGRID) [PMID 35831895]; RPTOR (BioGRID) [PMID 25940091]; RUVBL1 (BIND) [PMID 15829968]; RUVBL2 (BIND) [PMID 15829968].
GSTP1 interacts with SCAF1 (BioGRID) [PMID 21988832]; SCARB2 (IntAct/BioGRID) [PMID 30833792]; SERPINB13 (BIND) [PMID 15829968]; SH2D3C (IntAct/BioGRID) [PMID 31980649]; SH3GLB1 (IntAct/BioGRID) [PMID 23414517]; SIRT7 (BioGRID) [PMID 22586326]; SKP2 (BioGRID) [PMID 34936032]; SOD1 (IntAct/BioGRID) [PMID 29128334, 31536960]; SOX2 (BioGRID) [PMID 34732716]; SP1 (BIND) [PMID 11988536]; SPR (BioGRID) [PMID 31536960]; SQSTM1 (BioGRID) [PMID 33545068]; SRF (BIND) [PMID 15806162]; SRPK1 (IntAct/BioGRID) [PMID 32707033]; TAB2 (BIND) [PMID 15829968]; TAF1 (BIND) [PMID 15899964, 15988478]; TBCA (BioGRID) [PMID 31536960]; TGM1 (IntAct/BioGRID) [PMID 32296183]; TGM2 (BioGRID/HPRD) [PMID 9973324]; TIFAB (IntAct) [PMID 32101751]; TKT (BioGRID) [PMID 31536960]; TMSB10 (BioGRID) [PMID 35271311]; TPI1 (BioGRID) [PMID 31536960]; TPP1 (BioGRID) [PMID 31536960]; TRAF2 (IntAct/BioGRID/HPRD) [PMID 16636664, 24457959, 25241761].
GSTP1 interacts with TRAF3 (BioGRID) [PMID 34745083]; TRIM6 (BioGRID) [PMID 31992359]; TRIM67 (BioGRID) [PMID 36215168]; TXN (BioGRID) [PMID 31536960]; TXNL1 (BioGRID) [PMID 31536960]; TXNL4A (IntAct/BioGRID) [PMID 26496610]; UBC (BioGRID) [PMID 27182664]; UBE2A (BioGRID) [PMID 28031328]; UBE2D1 (BIND) [PMID 15494311]; UBE2M (BioGRID) [PMID 28581483]; UBE2O (IntAct/BioGRID) [PMID 26496610]; UCHL1 (BioGRID) [PMID 31536960]; UFL1 (BioGRID) [PMID 32807901]; USP48 (BioGRID) [PMID 36607699]; VAMP5 (IntAct/BioGRID) [PMID 30833792]; VCAM1 (IntAct/BioGRID) [PMID 19738201, 22623428]; VIRMA (BioGRID) [PMID 29507755]; XRCC5 (BIND) [PMID 15910003]; YWHAB (BioGRID) [PMID 31536960]; YWHAE (BIND) [PMID 15494311]; YWHAZ (BioGRID) [PMID 31536960]; ZBTB17 (BIND) [PMID 15856024]; ZBTB18 (IntAct/BioGRID) [PMID 35800763, 36414381]; ZBTB33 (BIND) [PMID 15543138]; ZNF518A (IntAct/BioGRID) [PMID 26496610].
GSTP1 interacts with ZNF655 (IntAct/BioGRID) [PMID 32296183].